Set: glycogen biosynthetic process (GO:0005978)
Species: Drosophila melanogaster
Database: FlyEnrichr library GO Biological Process GeneRIF Predicted zscore
Set type: genes predicted for the term from their co-expression with genes already linked to it

Genes (88):
- amx (almondex)
- Arl1 (ADP ribosylation factor-like 1)
- Arp10 (Actin-related protein 10)
- ATP6AP2 (ATPase H+ transporting accessory protein 2)
- BEAF-32 (Boundary element-associated factor of 32kD)
- beta4GalNAcTB (beta1,4-N-acetylgalactosaminyltransferase B)
- boca (boca)
- Ccdc56 (Coiled-coil domain containing 56)
- CD98hc (CD98 heavy chain)
- Cdk5 (Cyclin-dependent kinase 5)
- CG5961 (uncharacterized protein)
- cN-IIIB (cytosolic 5'-nucleotidase IIIB)
- cni (cornichon)
- DCTN2-p50 (Dynactin 2, p50 subunit)
- DENR (Density regulated protein)
- dj-1beta (dj-1beta)
- dUTPase (Deoxyuridine triphosphatase)
- e(r) (enhancer of rudimentary)
- eca (eclair)
- Efr (ER GDP-fucose transporter)
- elgi (early girl)
- fh (frataxin)
- Fic (Fic domain-containing protein)
- Fsn (F-box synaptic protein)
- GABPI (beta4GalNAcTB pilot)
- GILT3 (Gamma-interferon-inducible lysosomal thiol reductase 3)
- Gos28 (Golgi SNARE, 28 kDa)
- Gpat4 (Glycerol-3-phosphate acyltransferase 4)
- grau (grauzone)
- GstO2 (Glutathione S transferase O2)
- gus (gustavus)
- Icmt (Isoprenylcysteine carboxyl methyltransferase)
- kri (krishah)
- loj (logjam)
- mad2 (mad2)
- mago (mago nashi)
- MED22 (Mediator complex subunit 22)
- meigo (medial glomeruli)
- Mesh1 (Metazoan SpoT homolog-1)
- Mocs2B (Molybdenum cofactor synthesis 2B)
- mRpL34 (mitochondrial ribosomal protein L34)
- mTerf3 (mitochondrial transcription termination factor 3)
- mTTF (mitochondrial transcription termination factor)
- nac (neuronally altered carbohydrate)
- Nedd8 (Nedd8 ubiquitin like modifier)
- nes (nessy)
- Nf-YB (Nuclear factor Y-box B)
- Nxt1 (NTF2-related export protein 1)
- p38a (p38a MAP kinase)
- p38b (p38b MAP kinase)
- Papst2 (PAPS transporter 2)
- parvin (parvin)
- Pfdn2 (Prefoldin 2)
- Pgam5 (Phosphoglycerate mutase 5)
- pim (pimples)
- Pmi (Pmi)
- pn (prune)
- Prx3 (Peroxiredoxin 3)
- Psf1 (Partner of Sld Five 1)
- Psf2 (Partner of Sld Five 2)
- r2d2 (r2d2)
- Rab4 (Rab4)
- Rheb (Ras homolog enriched in brain)
- RNaseX25 (Ribonuclease X25)
- robl (roadblock)
- san (separation anxiety)
- schlank (schlank)
- scu (scully)
- SelG (Selenoprotein G)
- Sgt1 (suppressor-of-G2-allele-of-skp1)
- SkpA (SKP1-related A)
- SmD1 (Small ribonucleoprotein particle protein SmD1)
- Snap29 (Synaptosomal-associated protein 29kDa)
- Sod1 (Superoxide dismutase 1)
- stck (steamer duck)
- strat (stratum)
- Syx13 (Syntaxin 13)
- Taf10 (TBP-associated factor 10)
- TFAM (mitochondrial transcription factor A)
- Tmem18 (Transmembrane protein 18)
- Torsin (torsin)
- tsr (twinstar)
- Uba3 (Ubiquitin-like activating enzyme 3)
- Vps2 (Vacuolar protein sorting 2)
- Wdr82 (WD repeat domain 82)
- wol (wollknaeuel)
- Wwox (WW domain containing oxidoreductase)
- Yeti (yeti)
